Organism: Homo sapiens
Source: Harmonizome dataset TISSUES Experimental Tissue Protein Expression Evidence Scores
Set type: tissue
Association: protein-tissue associations by integrating evidence from experimental studies
Measurement: association by data aggregation

Genes (120):
RPL35, TARP, TMA7, ARHGDIB, RPL36A, EEF2, RPS13, RPS11, RPS16, RPS15, RPS14, RPS19, RPS18, PTPRC, LAPTM5, SARAF, RPL32, RPL30, TSC22D3, RPL27A, RPLP2, RPLP1, RPLP0, NUP210L, CCL5,
JUND, RPS15A, NPM1, RPL41, EIF4A2, VIM, RPS7, RPS6, RPS5, RPS3, RPS9, RPS8, RPL28, RPL24, RPL27, RPL23, DUSP1, TPT1, SATB1, USP48, SLC25A6, TMSB4XP8, RPS26P6, RPL14, RPL17,
RPL11, RPL18, RPL19, PLEKHA7, FAU, TRIR, IL7R, RPS27A, HSPA8, RPL10A, BTG1, RPS29, TMSB4X, HNRNPK, CD52, OAZ1, EEF1D, RPL8, RPL9, RPL6, RPL4, RPL5, KLF2, NOP53, RPS28,
RPS21, RPL17P9, RPL18A, SNRPD2, TRBC1, TRBC2, UBA52, CNBP, RPL37A, ANP32B, RPS26, RPS24, RPS25, RPS23, CXCR4, RACK1, HNRNPH2, EEF1B2, CD3D, RBFOX2, LCK, RPL37, MYL6, ABHD17AP1, EIF1,
RPS3A, KIF23, PFDN5, RPL39, RPL35A, TRGC2, B2M, TXNIP, H3-5, ATP5F1E, ABHD17A, TMSB10, DDX5, UBB, UBC, LONP1, TOMM7, EIF3L, EIF3E, RPL34

Set: cytotoxic t-lymphocyte
Subset of T-lymphocytes (mostly CD8+) responsible for lysing target cells and for killing virus-infected cells. (BRENDA Tissue and Enzyme Source Ontology, BTO_0000289)
